# myelitis

Organism: Rattus norvegicus
Source: Alliance of Genome Resources disease annotations
Evidence codes: IEA electronic annotation

A spinal cord disease that is characterized by inflammation of the white matter or gray matter of the spinal cord.

Associated genes (1):
- RT1-Hb-ps1 (RT1 class II, locus Hb, pseudogene 1): implicated via orthology, IEA based on HLA-DPB1 (Hsa)

Further genes annotated to more specific terms (29):
Klrk1, Foxp3, C3, Ifnl1, Mmp2, Il27, S100b, Nefl, Zeb1, RT1-Db1, Hnrnpa1, RT1-B, Ctla4, RT1-Bb, Chia, Aqp4, Mmp9, Chial1, Il6, Cd59b, Nefh, RT1-Db2, Chi3l3, Il21, Mog,
Chi3l1, Tnfrsf18, Nfkb1, Chit1

Identifier: DOID:322
Synonyms: Infectious Myelitis; inflammatory myelopathies; Inflammatory Myelopathy; Myelitides; Spinal Cord Inflammation; Spinal Cord Inflammations
Parent terms: is a spinal cord disease; is a Central Nervous System Infections; is a Inflammation
Child terms with annotated genes: transverse myelitis (18); HTLV-1-associated myelopathy/tropical spastic paraparesis (14)
